Organism: Sus scrofa
Source: Gene Ontology annotations
Aspect: biological process
Evidence codes: IBA biological aspect of ancestor; IEA electronic annotation; ISS sequence or structural similarity

Genes annotated directly (4):
- TMEM86B (transmembrane protein 86B): involved in, ISS
- LIPE (lipase E, hormone sensitive type): involved in, ISS
- AGMO (alkylglycerol monooxygenase): involved in, IBA
- NCEH1 (neutral cholesterol ester hydrolase 1): involved in, IEA

Further genes annotated to more specific terms (9):
PLA2G10, PEX7, CHPT1, SELENOI, AGPS, FAR1, PEDS1, LPCAT2, GNPAT

GO term: ether lipid metabolic process
The chemical reactions and pathways involving ether lipids, lipids that contain (normally) one lipid alcohol in ether linkage to one of the carbon atoms (normally C-1) of glycerol.
Identifier: GO:0046485
Synonyms: ether lipid metabolism
Parent terms: is a lipid metabolic process
Child terms with annotated genes: ether lipid biosynthetic process (8); platelet activating factor metabolic process (3)
